ornithine transport
Rattus norvegicus, Gene Ontology annotations

The directed movement of ornithine, 2,5-diaminopentanoic acid, into, out of or within a cell, or between cells, by means of some agent such as a transporter or pore.

Identifier: GO:0015822
Parent terms: is a amino acid transport; is a carboxylic acid transport; is a nitrogen compound transport
Child terms with annotated genes: L-ornithine transmembrane transport (7)
Aspect: biological process
Evidence codes: IDA direct assay; ISO sequence orthology; ISS sequence or structural similarity

Genes annotated directly (4):
- Slc25a29 (solute carrier family 25 member 29): involved in, ISS; ISO
- Slc7a1 (solute carrier family 7 member 1): involved in, ISO
- Slc7a3 (solute carrier family 7 member 3): involved in, IDA PMID:9079705
- Slc7a6 (solute carrier family 7 member 6): involved in, ISO

Further genes annotated to more specific terms (4):
Slc25a15, Slc25a2, Slc7a2, Taf7
